G2/MI transition of meiotic cell cycle
Xenopus laevis, Gene Ontology annotations

The cell cycle process in which a cell progresses from meiotic G2 phase to M phase of meiosis I.

Identifier: GO:0008315
Synonyms: meiotic cell cycle G2/MI phase transition; meiotic G2/MI phase transition; meiotic G2/MI transition
Parent terms: is a meiotic cell cycle phase transition; is a cell cycle G2/M phase transition; is a meiosis I cell cycle process
Aspect: biological process
Evidence codes: IEA electronic annotation; IMP mutant phenotype

Genes annotated directly (4):
- spdyc.S (speedy/RINGO cell cycle regulator family member C S homeolog): acts upstream of or within, IMP PMID:10465793
- spdyc.L (speedy/RINGO cell cycle regulator family member C L homeolog): acts upstream of or within, IMP PMID:10202150; IMP PMID:10465793
- ndc80.S (NDC80 kinetochore complex component S homeolog): acts upstream of or within, IEA
- ndc80.L (NDC80 kinetochore complex component L homeolog): acts upstream of or within, IEA
